Set: Acquired deformities of finger
Species: Homo sapiens
Database: Enrichr library PheWeb 2019
Set type: genes mapped to variants associated with a trait
Resource: http://pheweb.sph.umich.edu/

Genes (12):
- CCDC102B (coiled-coil domain containing 102B)
- GOLGA3 (golgin A3)
- CHFR (checkpoint with forkhead and ring finger domains)
- RIMBP2 (RIMS binding protein 2)
- NOX3 (NADPH oxidase 3)
- EFCAB11 (EF-hand calcium binding domain 11)
- OR5AK2 (olfactory receptor family 5 subfamily AK member 2)
- FAM169A (family with sequence similarity 169 member A)
- TMX3 (thioredoxin related transmembrane protein 3)
- RYR2 (ryanodine receptor 2)
- BANF2 (BANF family member 2)
- SGCG (sarcoglycan gamma)
